striated muscle cell differentiation
Macaca mulatta, Gene Ontology annotations

The process in which a relatively unspecialized cell acquires specialized features of a striated muscle cell; striated muscle fibers are divided by transverse bands into striations, and cardiac and voluntary muscle are types of striated muscle.

Identifier: GO:0051146
Parent terms: is a muscle cell differentiation
Child terms with annotated genes: myotube differentiation (33); striated muscle cell development (78); cardiac muscle cell differentiation (37)
Aspect: biological process
Evidence codes: IBA biological aspect of ancestor

Genes annotated directly (3):
- POPDC1 (popeye domain cAMP effector 1): involved in, IBA
- POPDC3 (popeye domain cAMP effector 3): involved in, IBA
- POPDC2 (popeye domain cAMP effector 2): involved in, IBA

Further genes annotated to more specific terms (108):
- MYORG (myogenesis regulating glycosidase)
- PPP3CB (protein phosphatase 3 catalytic subunit beta)
- PROX1 (prospero homeobox 1)
- ACVR1 (activin A receptor type 1)
- BMP4 (bone morphogenetic protein 4)
- TMEM182 (transmembrane protein 182)
- MYOZ2 (myozenin 2)
- ADAMTS15 (ADAM metallopeptidase with thrombospondin type 1 motif 15)
- TBX18 (T-box transcription factor 18)
- MYOM1 (myomesin 1)
- NKX2-6 (NK2 homeobox 6)
- MYL9 (myosin light chain 9)
- NEBL (nebulette)
- MYOZ3 (myozenin 3)
- KLHL41 (kelch like family member 41)
- MYOCD (myocardin)
- ZNF592 (zinc finger protein 592)
- TNNT1 (troponin T1, slow skeletal type)
- ERVV-1 (endogenous retrovirus group V, member 1)
- TMOD1 (tropomodulin 1)
- MYMK (myomaker, myoblast fusion factor)
- MYBPC3 (myosin binding protein C3)
- NRAP (nebulin related anchoring protein)
- ASB2 (ankyrin repeat and SOCS box containing 2)
- BMP10 (bone morphogenetic protein 10)
- SORT1 (sortilin 1)
- SHOX2 (SHOX homeobox 2)
- CASQ1 (calsequestrin 1)
- MESP1 (mesoderm posterior bHLH transcription factor 1)
- ACTN1 (actinin alpha 1)
- ACTA1 (actin alpha 1, skeletal muscle)
- CXADR (CXADR Ig-like cell adhesion molecule)
- PLEC (plectin)
- TMOD2 (tropomodulin 2)
- TNNT3 (troponin T3, fast skeletal type)
- MYBPC2 (myosin binding protein C2)
- RYR1 (ryanodine receptor 1)
- CSRP2 (cysteine and glycine rich protein 2)
- IGF1 (insulin like growth factor 1)
- COL6A1 (collagen type VI alpha 1 chain)
- FLII (FLII actin remodeling protein)
- ERVMER34-1 (endogenous retrovirus group MER34 member 1, envelope)
- LMOD1 (leiomodin 1)
- SKI (SKI proto-oncogene)
- BMPR1A (bone morphogenetic protein receptor type 1A)
- HEY2 (hes related family bHLH transcription factor with YRPW motif 2)
- ADAMTS5 (ADAM metallopeptidase with thrombospondin type 1 motif 5)
- IRX3 (iroquois homeobox 3)
- PDGFRB (platelet derived growth factor receptor beta)
- KRT19 (keratin 19)
- SIX4 (SIX homeobox 4)
- MYPN (myopalladin)
- CNTNAP1 (contactin associated protein 1)
- WDR1 (WD repeat domain 1)
- MAML1 (mastermind like transcriptional coactivator 1)
- MYBPC1 (myosin binding protein C1)
- PDGFRA (platelet derived growth factor receptor alpha)
- DOCK2 (dedicator of cytokinesis 2)
- PTGFRN (prostaglandin F2 receptor inhibitor)
- NEURL2 (neuralized E3 ubiquitin protein ligase 2)
- NDST1 (N-deacetylase and N-sulfotransferase 1)
- MYOZ1 (myozenin 1)
- F7GPG9
- LRRC10 (leucine rich repeat containing 10)
- CSRP3 (cysteine and glycine rich protein 3)
- TBX3 (T-box transcription factor 3)
- MYOM3 (myomesin 3)
- SYNPO2L (synaptopodin 2 like)
- CD9 (CD9 molecule)
- A0A5F8AMX2
- SIK1 (salt inducible kinase 1)
- FLNC (filamin C)
- TMOD3 (tropomodulin 3)
- ADGRB3 (adhesion G protein-coupled receptor B3)
- PRICKLE1 (prickle planar cell polarity protein 1)
- KDM6B (lysine demethylase 6B)
- CD81 (CD81 molecule)
- MEF2C (myocyte enhancer factor 2C)
- WNT3A (Wnt family member 3A)
- ACTN2 (actinin alpha 2)
- MYBPH (myosin binding protein H)
- TTN (titin)
- LMOD2 (leiomodin 2)
- IGSF22 (immunoglobulin superfamily member 22)
- TBX5 (T-box transcription factor 5)
- ERVFRD-1 (endogenous retrovirus group FRD member 1, envelope)
- LMOD3 (leiomodin 3)
- MYOM2 (myomesin 2)
- ISL1 (ISL LIM homeobox 1)
- ALPK2 (alpha kinase 2)
- CFLAR (CASP8 and FADD like apoptosis regulator)
- TMOD4 (tropomodulin 4)
- DOCK1 (dedicator of cytokinesis 1)
- ERVV-2 (endogenous retrovirus group V member 2, envelope)
- TNNT2 (troponin T2, cardiac type)
- MYOD1 (myogenic differentiation 1)
- MYH11 (myosin heavy chain 11)
- CASQ2 (calsequestrin 2)
- FHOD3 (formin homology 2 domain containing 3)
- BMP2 (bone morphogenetic protein 2)
- LOC114676987 (uncharacterized LOC114676987)
- GREM1 (gremlin 1, DAN family BMP antagonist)
- ITGB1 (integrin subunit beta 1)
- DOCK5 (dedicator of cytokinesis 5)
- PGM5 (phosphoglucomutase 5)
- NPHS1 (NPHS1 adhesion molecule, nephrin)
- SYNPO2 (synaptopodin 2)
- KLHL40 (kelch like family member 40)
